ubiquitin-specific protease binding
Canis lupus familiaris, Gene Ontology annotations

Binding to a ubiquitin-specific protease.

Identifier: GO:1990381
Synonyms: deubiquitinase binding; deubiquitinating enzyme binding
Parent terms: is a protease binding
Aspect: molecular function
Evidence codes: IEA electronic annotation

Genes annotated directly: enables, IEA (14):
SPATA2, SELENOS, AMFR, PRKN, NHERF4, VCP, CLTC, MARCHF6, PTEN, SART3, BAG6, RAD23A, TIFAB, CHMP3
